Compounds and their targets, Probes & Drugs
Organism: Homo sapiens

PD182857: IMPDH2 (biochemical pActivity 6.39)
VX-148: IMPDH2 (biochemical pActivity 6.42)
C4-MAD: IMPDH2 (biochemical pActivity 6.42); IMPDH1 (biochemical pActivity 6.28)
PD180548: IMPDH2 (biochemical pActivity 6.46)
PD119499: IMPDH2 (biochemical pActivity 6.91); IMPDH1 (biochemical pActivity 6.82)
BMS-337197: IMPDH2 (biochemical pActivity 7.8)
Myfortic: IMPDH2 (biochemical pActivity 7.8); IMPDH1 (biochemical pActivity 7.48)
PD082638: IMPDH2 (biochemical pActivity 7.85); IMPDH1 (biochemical pActivity 9.22)
PD085080: IMPDH2 (biochemical pActivity 8.1); IMPDH1 (biochemical pActivity 7.0)
PD081955: IMPDH2 (biochemical pActivity 8.3); IMPDH1 (biochemical pActivity 6.82)
MERIMEPODIB: IMPDH2 (biochemical pActivity 8.46)
PD138047: IMPDH2 (covalent)
PD138055: IMPDH2 (covalent)
PD138057: IMPDH2 (covalent)
PD138059: IMPDH2 (covalent)
PD138063: IMPDH2 (covalent)
PD138065: IMPDH2 (covalent; biochemical pActivity 4.43); GUAB (biochemical pActivity 4.16)
PD138049: IMPDH2 (covalent; biochemical pActivity 5.88)
PD138053: IMPDH2 (covalent; biochemical pActivity 5.92)
PD138051: IMPDH2 (covalent; biochemical pActivity 6.0)
PD138061: IMPDH2 (covalent; biochemical pActivity 6.36)
PD059867: IMPDH2 (inhibitor; biochemical pActivity 7.63); IMPDH1 (biochemical pActivity 7.35)
WAY-314194: INHA (biochemical pActivity 4.25)
WAY-296701: INHA (biochemical pActivity 4.46); KDM4E (biochemical pActivity 4.4)
PD182125: INHA (biochemical pActivity 4.7)
N-(2,4-dichlorophenyl)-2-nitrobenzamide: INHA (biochemical pActivity 4.7)
InhA-IN-3: INHA (biochemical pActivity 4.75)
PD178078: INHA (biochemical pActivity 4.78)
InhA-IN-4: INHA (biochemical pActivity 4.81)
PD186756: INHA (biochemical pActivity 4.86)
PD180633: INHA (biochemical pActivity 4.92)
PD182589: INHA (biochemical pActivity 4.94)
N-(2,4-dimethylphenyl)-2-nitrobenzamide: INHA (biochemical pActivity 4.98)
PD180386: INHA (biochemical pActivity 5.02)
PD186747: INHA (biochemical pActivity 5.06)
PD178054: INHA (biochemical pActivity 5.11)
PD218961: INHA (biochemical pActivity 5.12)
PD178055: INHA (biochemical pActivity 5.13)
PD186836: INHA (biochemical pActivity 5.15)
PD217541: INHA (biochemical pActivity 5.15)
